# Cytotoxic CD8+ T cell, Lung, Lung Cancer

Organism: Mus musculus
Source: CellMarker 2.0
Tissue: Lung
Condition: Lung Cancer

Marker genes (2):
- IFN-γ: experiment (PMID 33122306)
- CD8: experiment (PMID 33122306)

Cell Ontology: CL:0000794
Papers: Lipopolysaccharide-Mediated Chronic Inflammation Promotes Tobacco Carcinogen-Induced Lung Cancer and Determines the Efficacy of Immunotherapy. Cancer research 2020 (PMID 33122306)
